Spinal Cord Injury(Homo sapiens)
Homo sapiens, Harmonizome dataset WikiPathways Pathways 2014

Link: http://www.wikipathways.org/instance/WP2431_r84650
Set type: pathway

Genes (114):
ACAN, AIF1, ANXA1, APEX1, AQP1, AQP4, ARG1, BCAN, BDNF, BTG2, C1QB, C5, CASP3, CCL2, CCND1, CCNG1, CCR2, CD47, CDC42, CDK1, CDK2, CDK4, CDKN1B, CHST11, COL2A1,
COL4A1, CSPG4, CXCL1, CXCL10, CXCL2, CXCL8, E2F1, E2F5, EFNB2, EGFR, EGR1, EPHA4, FCGR2A, FKBP1A, FOS, FOXO3, GADD45A, GAP43, GDNF, GFAP, GJA1, GRIN1, ICAM1, IFNG, IL1A,
IL1B, IL1R1, IL2, IL4, IL6, KLK8, LEP, LGALS3, LILRB3, LTB, LTB4R, MAG, MAPK1, MAPK3, MBP, MIF, MIR23B, MMP12, MMP9, MYC, NCAN, NGFR, NOS1, NOS2, NOX4,
NR4A1, NTN1, OMG, PDYN, PLA2G2A, PLA2G5, PLA2G6, PLXNA2, PPP3CA, PRB1, PRKCA, PTPRA, PTPRZ1, RAC1, RB1, RGMA, RHOA, RHOB, RHOC, ROCK2, RTN4, RTN4R, SELP, SEMA6A, SLIT1,
SLIT2, SLIT3, SOX9, TACR1, TGFB1, TLR4, TNF, TNFSF13, TNFSF13B, TP53, VCAN, VIM, XYLT1, ZFP36
